Autosomal recessive spastic paraplegia type 66 ORPHA:401815
Homo sapiens, Enrichr library Orphanet Augmented 2021

Set type: genes associated with a disease
Resource: http://www.orphadata.org/

Genes (101):
EGFR PTPN21 CHST3 GPC1 P3H2 SERPINH1 CPZ HAS2 PLS3 SFRP1 PAPPA FBLN1 KIRREL1 BMP1 SCARA3 NGF ADAMTS12 FKBP10 FLNC THY1 SERPINE1 EVA1A CCN2 PDLIM4 TENT5B
ARHGAP23 PARVA FBLIM1 LOX CCN1 COL1A1 SRPX DENND2B COL5A2 FST EHD2 TPM1 CAV1 DCBLD2 VEGFC COL7A1 TEAD1 OSMR ANTXR1 SH3BP4 S100A16 MRGPRF YAP1 GNG12 FN1
AMOTL2 MFAP2 FRMD6 MMP2 LOXL2 COL16A1 JPH2 BNC1 ARSI COL12A1 FKBP9 GLI2 CNN3 TPM2 MMP14 GPR176 GPX8 WWTR1 IGFBP6 CSPG4 RHBDF1 HSPG2 NXN LARP6 FERMT2
EPHA2 CAVIN1 SERPINE2 GJA1 AJUBA SYDE1 SMARCA1 MFGE8 LAMB1 VASN RND3 TNC SNAI2 ARSJ AXL RAI14 TEAD3 COL4A1 EFEMP1 CALD1 SRPX2 FSTL1 DKK3 COL4A2 MATN3
TWIST2
